Organism: Xenopus laevis
Source: Alliance of Genome Resources disease annotations
Evidence codes: IEA electronic annotation

Associated genes (4):
- nodal.S (nodal growth differentiation factor S homeolog): implicated via orthology, IEA based on NODAL (Hsa)
- zic3.L (Zic family member 3 L homeolog): implicated via orthology, IEA based on ZIC3 (Hsa)
- zic3.S (Zic family member 3 S homeolog): implicated via orthology, IEA based on ZIC3 (Hsa)
- nodal.L (nodal growth differentiation factor L homeolog): implicated via orthology, IEA based on NODAL (Hsa)

Disease: visceral heterotaxy 5
A visceral heterotaxy that is characterized by complete right-to-left reversal of the position of the major thoracic and abdominal organs and that has material basis in heterozygous mutation in the NODAL gene on chromosome 10q22.
Identifier: DOID:758
Synonyms: complete transposition; HTX5; laterality sequence; NODAL-RELATED CONDITION; situs inversus; situs inversus totalis
Parent terms: is a visceral heterotaxy; is a autosomal dominant disease
